Organism: Homo sapiens
Source: Harmonizome dataset GO Biological Process Annotations 2025
Set type: biological process
Association: gene-biological process associations from curated gene annotations
Measurement: association by literature curation

Genes (120):
- ANKRD31 (ankyrin repeat domain 31)
- ATRX (ATRX chromatin remodeler)
- AURKA (aurora kinase A)
- AURKB (aurora kinase B)
- AURKC (aurora kinase C)
- BIRC5 (baculoviral IAP repeat containing 5)
- BTC (betacellulin)
- CD28 (CD28 molecule)
- CDC14A (cell division cycle 14A)
- CDC14C (cell division cycle 14C)
- CDC25B (cell division cycle 25B)
- CDC42 (cell division cycle 42)
- CDC6 (cell division cycle 6)
- CDC7 (cell division cycle 7)
- CDCA8 (cell division cycle associated 8)
- CENPV (centromere protein V)
- CEP120 (centrosomal protein 120)
- CEP295 (centrosomal protein 295)
- CPAP (centrosome assembly and centriole elongation protein)
- CSPP1 (centrosome and spindle pole associated protein 1)
- CUL3 (cullin 3)
- CXCR5 (C-X-C motif chemokine receptor 5)
- DBF4 (DBF4-CDC7 kinase regulatory subunit)
- DBF4B (DBF4B-CDC7 kinase regulatory subunit)
- DDX11 (DEAD/H-box helicase 11)
- DHDDS (dehydrodolichyl diphosphate synthase subunit)
- DMRT1 (doublesex and mab-3 related transcription factor 1)
- DRD2 (dopamine receptor D2)
- DRD3 (dopamine receptor D3)
- DYNC1H1 (dynein cytoplasmic 1 heavy chain 1)
- DYNC1LI1 (dynein cytoplasmic 1 light intermediate chain 1)
- E2F7 (E2F transcription factor 7)
- E2F8 (E2F transcription factor 8)
- ECT2 (epithelial cell transforming 2)
- EDN1 (endothelin 1)
- EDN3 (endothelin 3)
- EGF (epidermal growth factor)
- EPGN (epithelial mitogen)
- EREG (epiregulin)
- FEN1 (flap structure-specific endonuclease 1)
- GEN1 (GEN1 structure-specific endonuclease)
- GIPC1 (GIPC PDZ domain containing family member 1)
- GPSM2 (G protein signaling modulator 2)
- IGF1 (insulin like growth factor 1)
- IGF2 (insulin like growth factor 2)
- IL1A (interleukin 1 alpha)
- IL1B (interleukin 1 beta)
- INCENP (inner centromere protein)
- INO80 (INO80 complex ATPase subunit)
- INS (insulin)
- INSR (insulin receptor)
- KIF14 (kinesin family member 14)
- KIF20B (kinesin family member 20B)
- KIF23 (kinesin family member 23)
- KNL1 (kinetochore scaffold 1)
- LEF1 (lymphoid enhancer binding factor 1)
- LRP5 (LDL receptor related protein 5)
- MAD1L1 (mitotic arrest deficient 1 like 1)
- MAD2L1 (mitotic arrest deficient 2 like 1)
- MAP10 (microtubule associated protein 10)
- MAP3K20 (mitogen-activated protein kinase kinase kinase 20)
- MRGPRX2 (MAS related GPR family member X2)
- NCAPD2 (non-SMC condensin I complex subunit D2)
- NCAPD3 (non-SMC condensin II complex subunit D3)
- NCAPG (non-SMC condensin I complex subunit G)
- NCAPG2 (non-SMC condensin II complex subunit G2)
- NCAPH (non-SMC condensin I complex subunit H)
- NCAPH2 (non-SMC condensin II complex subunit H2)
- NDC80 (NDC80 kinetochore complex component)
- NPM2 (nucleophosmin/nucleoplasmin 2)
- NSFL1C (NSFL1 cofactor)
- NUDT16 (nudix hydrolase 16)
- NUMA1 (nuclear mitotic apparatus protein 1)
- NUP62 (nucleoporin 62)
- NUSAP1 (nucleolar and spindle associated protein 1)
- OOEP (oocyte expressed protein)
- OPN1LW (opsin 1, long wave sensitive)
- OPN1MW3 (opsin 1, medium wave sensitive 3)
- OR1A2 (olfactory receptor family 1 subfamily A member 2)
- OR2A4 (olfactory receptor family 2 subfamily A member 4)
- PDGFB (platelet derived growth factor subunit B)
- PDGFRB (platelet derived growth factor receptor beta)
- PHIP (PHIP subunit of CUL4-Ring ligase complex)
- PKN2 (protein kinase N2)
- PKP4 (plakophilin 4)
- PLK4 (polo like kinase 4)
- PLSCR1 (phospholipid scramblase 1)
- PRKCE (protein kinase C epsilon)
- RAB33B (RAB33B, member RAS oncogene family)
- RACGAP1 (Rac GTPase activating protein 1)
- RAD18 (RAD18 E3 ubiquitin protein ligase)
- RAD21 (RAD21 cohesin complex component)
- RANBP1 (RAN binding protein 1)
- RGCC (regulator of cell cycle)
- RHNO1 (RAD9-HUS1-RAD1 interacting nuclear orphan 1)
- RHOA (ras homolog family member A)
- RRM1 (ribonucleotide reductase catalytic subunit M1)
- RRM2B (ribonucleotide reductase regulatory TP53 inducible subunit M2B)
- RXFP3 (relaxin family peptide receptor 3)
- SASS6 (SAS-6 centriolar assembly protein)
- SIRT2 (sirtuin 2)
- SMC4 (structural maintenance of chromosomes 4)
- SMC5 (structural maintenance of chromosomes 5)
- SMC6 (structural maintenance of chromosomes 6)
- SOX15 (SRY-box transcription factor 15)
- SPAG5 (sperm associated antigen 5)
- SPAST (spastin)
- SSTR5 (somatostatin receptor 5)
- STIL (STIL centriolar assembly protein)
- SVIL (supervillin)
- TAS1R2 (taste 1 receptor member 2)
- TAS2R13 (taste 2 receptor member 13)
- TGFA (transforming growth factor alpha)
- TPR (translocated promoter region, nuclear basket protein)
- UBXN2B (UBX domain protein 2B)
- USP19 (ubiquitin specific peptidase 19)
- WIZ (WIZ zinc finger)
- XRCC3 (X-ray repair cross complementing 3)
- ZNF16 (zinc finger protein 16)
- ZNF367 (zinc finger protein 367)

Set: positive regulation of cell cycle process
Any process that increases the rate, frequency or extent of a cellular process that is involved in the progression of biochemical and morphological phases and events that occur in a cell during successive cell replication or nuclear replication events. (Gene Ontology, GO_0090068)
Link: http://amigo.geneontology.org/amigo/term/GO:0090068
